# COPII vesicle coat

Organism: Homo sapiens
Source: miEAA, miRPathDB GO Cellular component mature

microRNAs (1):
hsa-miR-30a-5p
